GO term: single fertilization
Species: Drosophila melanogaster
Database: Gene Ontology annotations
Description: The union of male and female gametes to form a zygote.
Identifier: GO:0007338
Parent terms: is a fertilization
Child terms with annotated genes: egg activation (11); pronuclear fusion (5); sperm-egg recognition (1); female pronucleus assembly (2); male pronucleus assembly (11); sperm aster formation (4); sperm plasma membrane disassembly (2); pronuclear migration (4)
Aspect: biological process
Evidence codes: IMP mutant phenotype

Genes annotated directly (3):
- asl (asterless): involved in, IMP PMID:17935995
- Klp3A (Kinesin-like protein at 3A): involved in, IMP PMID:9199363
- plu (plutonium): involved in, IMP PMID:8313891

Further genes annotated to more specific terms (28):
- snky (sneaky)
- sra (sarah)
- Vm26Ab (Vitelline membrane 26Ab)
- Hira (hira)
- wisp (wispy)
- Nlp (Nucleoplasmin)
- cort (cortex)
- prage (prage)
- msps (mini spindles)
- ndl (nudel)
- grau (grauzone)
- Nph (Nucleophosmin)
- mfr (misfire)
- mamo (maternal gene required for meiosis)
- tacc (transforming acidic coiled-coil protein)
- Fuca (alpha-L-fucosidase)
- spd-2 (spindle defective 2)
- fs(1)Ya (female sterile (1) Young arrest)
- polo (polo)
- Nap1 (Nucleosome assembly protein 1)
- P32 (P32)
- gnu (giant nuclei)
- dhd (deadhead)
- png (pan gu)
- Chd1 (Chromodomain-helicase-DNA-binding protein 1)
- Hus1-like (Hus1-like)
- alphaTub67C (alpha-Tubulin at 67C)
- Iswi (Imitation SWI)
